# RPP40

Organism: Homo sapiens
Source: Enrichr library BioPlex 2017
Set type: proteins that physically interact with the named protein or belong to its complex
Resource: http://bioplex.hms.harvard.edu/

Genes (11):
- C18ORF21
- MECP2 (methyl-CpG binding protein 2)
- NPM1 (nucleophosmin 1)
- POP4 (POP4 ribonuclease P/MRP subunit)
- RBM4 (RNA binding motif protein 4)
- RBM4B (RNA binding motif protein 4B)
- RPP21 (ribonuclease P subunit p21)
- RPP25 (ribonuclease P/MRP subunit p25)
- RPP30 (ribonuclease P/MRP subunit p30)
- SNRNP70 (small nuclear ribonucleoprotein U1 subunit 70)
- VTN (vitronectin)
